# negative regulation of membrane repolarization during atrial cardiac muscle cell action potential

Organism: Homo sapiens
Source: Gene Ontology annotations
Aspect: biological process
Evidence codes: ISS sequence or structural similarity

Any process that stops, prevents or reduces the frequency, rate or extent of membrane repolarization during atrial cardiac muscle cell action potential.

Genes annotated directly (1):
- MIR328 (microRNA 328): involved in, ISS

Identifier: GO:1905001
Synonyms: down regulation of membrane repolarization during atrial cardiac muscle cell action potential; down-regulation of membrane repolarization during atrial cardiac muscle cell action potential; downregulation of membrane repolarization during atrial cardiac muscle cell action potential
Parent terms: is a regulation of membrane repolarization during atrial cardiac muscle cell action potential; is a negative regulation of membrane repolarization during cardiac muscle cell action potential
Regulates: negatively regulates membrane repolarization during atrial cardiac muscle cell action potential
